Transcription factor: Supt4a (SPT4A, DSIF elongation factor subunit)
Species: Mus musculus
Database: TransmiR v3, ChIP-seq

Level 1: binding at a predicted promoter (17):
mmu-mir-7012, mmu-mir-101c, mmu-mir-1893, mmu-mir-12192, mmu-mir-1970c, mmu-mir-12180, mmu-mir-5627, mmu-mir-30c-1, mmu-mir-12197, mmu-mir-7019, mmu-mir-12191, mmu-mir-8091, mmu-mir-6899, mmu-mir-5615-1, mmu-mir-5119, mmu-mir-30e, mmu-mir-101a

Level 2: binding at a promoter supported by high-throughput data (118):
mmu-mir-7063, mmu-mir-30c-2, mmu-mir-5128, mmu-mir-7051, mmu-mir-7661, mmu-mir-7087, mmu-mir-6993, mmu-mir-8097, mmu-mir-7650, mmu-mir-5623, mmu-mir-1249, mmu-mir-6374, mmu-mir-3094, mmu-mir-3076, mmu-mir-6962, mmu-mir-6920, mmu-mir-6934, mmu-mir-1291, mmu-mir-7021, mmu-mir-1843b, mmu-mir-1b, mmu-mir-7041, mmu-mir-6935, mmu-let-7a-1, mmu-mir-7026,
mmu-mir-6940, mmu-mir-7033, mmu-mir-1892, mmu-mir-5098, mmu-mir-491, mmu-mir-7648, mmu-mir-6945, mmu-mir-7077, mmu-mir-6997, mmu-mir-193a, mmu-mir-1942, mmu-mir-6914, mmu-mir-704, mmu-mir-5122, mmu-mir-7657, mmu-mir-1936, mmu-mir-103-1, mmu-mir-6898, mmu-mir-6911, mmu-mir-5123, mmu-mir-3572, mmu-mir-5106, mmu-mir-6922, mmu-mir-505, mmu-mir-1192,
mmu-mir-6964, mmu-mir-7a-1, mmu-mir-744, mmu-mir-6925, mmu-mir-5133, mmu-mir-7652, mmu-mir-22, mmu-mir-3077, mmu-mir-1927, mmu-mir-706, mmu-mir-7578, mmu-mir-151, mmu-mir-7655, mmu-mir-7078, mmu-mir-3064, mmu-mir-1938, mmu-mir-1948, mmu-mir-5125, mmu-mir-7675, mmu-mir-7090, mmu-mir-191, mmu-mir-1982, mmu-mir-3069, mmu-mir-3473g, mmu-mir-6915,
mmu-mir-7682, mmu-mir-7042, mmu-mir-3084-2, mmu-mir-3061, mmu-mir-761, mmu-mir-6996, mmu-mir-6953, mmu-mir-1933, mmu-mir-5618, mmu-mir-425, mmu-mir-15a, mmu-let-7d, mmu-mir-7065, mmu-let-7f-1, mmu-mir-7654, mmu-mir-1981, mmu-mir-185, mmu-mir-5131, mmu-mir-6371, mmu-mir-8112, mmu-mir-1894, mmu-mir-1898, mmu-mir-7116, mmu-mir-3535, mmu-mir-30a,
mmu-mir-7030, mmu-mir-6921, mmu-mir-7031, mmu-mir-1902, mmu-mir-6979, mmu-mir-340, mmu-mir-8114, mmu-mir-103-2, mmu-mir-5130, mmu-mir-207, mmu-mir-5710, mmu-mir-7237, mmu-mir-1843a, mmu-mir-3058, mmu-mir-16-1, mmu-mir-1931, mmu-mir-677, mmu-mir-7039
